Organism: Mus musculus
Source: Alliance of Genome Resources disease annotations
Evidence codes: IEA electronic annotation; TAS traceable author statement

Associated genes (5):
- Dact1 (dishevelled-binding antagonist of beta-catenin 1): implicated via orthology, IEA based on DACT1 (Hsa)
- Sall1 (spalt like transcription factor 1): implicated via orthology, IEA based on SALL1 (Hsa), salm (Dme), salr (Dme) | implicated, TAS (Sall1<tm1.1Mrau>) PMID:18470945; TAS (Sall1<tm1Mrau>) PMID:12915476
- Sall2 (spalt like transcription factor 2): implicated via orthology, IEA based on salr (Dme)
- Sall3 (spalt like transcription factor 3): implicated via orthology, IEA based on salm (Dme)
- Sall4 (spalt like transcription factor 4): implicated via orthology, IEA based on salm (Dme), salr (Dme)

Disease: Townes-Brocks syndrome
A syndrome that is characterized by imperforate anus, dysplastic ears often associated with sensorineural and/or conductive hearing impairment, and thumb malformations.
Identifier: DOID:0050887
Synonyms: anal-ear-renal-radial malformation syndrome; deafness-imperforate anus-hypoplastic thumbs syndrome; imperforate anus-hand and foot anomalies syndrome; imperforate anus with hand, foot, and ear anomalies; REAR syndrome; renal-ear-anal-radial syndrome
Parent terms: is a autosomal dominant disease; is a sensorineural hearing loss; is a imperforate anus; is a syndrome; is a Multiple Abnormalities
